regulation of DNA-binding transcription factor activity (GO:0051090)
Drosophila melanogaster, FlyEnrichr library GO Biological Process GeneRIF Predicted zscore

Set type: genes predicted for the term from their co-expression with genes already linked to it

Genes (29):
chm, Chro, CtBP, Delta, Dlish, dlp, ec, ed, fj, ft, fz, ihog, Inx2, Inx3, jing, N, nkd, pod1, pon, psq, pzg, sdk, shg, sinu, tkv,
Tollo, trn, wg, Wnt5
